GO term: regulation of cellular response to insulin stimulus
Species: Homo sapiens
Database: Gene Ontology annotations
Description: Any process that modulates the frequency, rate or extent of cellular response to insulin stimulus.
Identifier: GO:1900076
Parent terms: is a regulation of response to stimulus; is a regulation of cellular process
Regulates: regulates cellular response to insulin stimulus
Child terms with annotated genes: negative regulation of cellular response to insulin stimulus (41); positive regulation of cellular response to insulin stimulus (21)
Aspect: biological process
Evidence codes: IC inferred by curator; IDA direct assay; IEA electronic annotation; IMP mutant phenotype; NAS non-traceable author statement

Genes annotated directly (9):
- BGLAP (bone gamma-carboxyglutamate protein): involved in, IEA
- ATP2B1 (ATPase plasma membrane Ca2+ transporting 1): involved in, IMP PMID:29104511
- GPLD1 (glycosylphosphatidylinositol specific phospholipase D1): involved in, IDA PMID:18328347
- PPARG (peroxisome proliferator activated receptor gamma): involved in, NAS PMID:16373399
- KBTBD2 (kelch repeat and BTB domain containing 2): involved in, IDA PMID:27708159
- NCOA2 (nuclear receptor coactivator 2): involved in, NAS PMID:16373399
- CUL3 (cullin 3): involved in, IDA PMID:27708159
- NCOA1 (nuclear receptor coactivator 1): involved in, NAS PMID:16373399
- RBX1 (ring-box 1): involved in, IC PMID:27708159

Complexes and other annotated entities (2):
- PPARgamma-NCOA2 activated nuclear receptor complex: involved in, NAS PMID:16373399
- PPARgamma-NCOA1 activated nuclear receptor complex: involved in, NAS PMID:16373399

Further genes annotated to more specific terms (58):
ADIPOR1, AHSG, APPL2, BLVRB, C1QTNF12, CTSD, CUL7, ECHDC3, ENPP1, ERFE, FBXW8, GKAP1, GRB10, GRB14, GSK3A, IGF2, IL1B, INPP5K, INS, IRS1, KANK1, LEP, MAPKAP1, MIR103A1, MIR107,
MIR1271, MIR15B, MIR195, MSTN, MTOR, NCK1, NR1H4, OSBPL8, PAK1, PID1, PIP4K2A, PIP4K2B, PIP4K2C, PRKAA1, PRKCB, PRKCD, PRKCQ, PRKCZ, PTPN1, PTPN11, PTPN2, PTPRE, RPS6KB1, SIRT1, SLC27A4,
SNX5, SOCS1, SORBS1, SORL1, TNS2, TRIB3, UCN2, ZBTB7B
